Organism: Homo sapiens
Source: Enrichr library Rummagene transcription factors
Set type: gene sets mined from supplementary tables of open-access papers
Resource: https://rummagene.com/

Genes (306):
ABCE1, ACTB, ACTN2, AKT1, AKT2, ANXA2, ANXA2P2, APP, AREG, ARF1, ATF2, B2M, BIRC3, BIRC5, BLNK, BOLA2, BOLA2B, BRAF, BST2, CALM1, CAMK2B, CAMK2G, CANX, CASP3, CCL18,
CCL3, CCL3L1, CCL3L3, CCL5, CCND1, CCR2, CCR5, CD27, CD4, CDC42, CHUK, CISH, CNKSR1, CSF2RB, CSF3R, CTSG, DUSP1, DUSP16, DUSP6, EBI3, EDAR, EGF, EGFR, EGR1, EIF2AK2,
EIF4A3, EIF4E, EIF4G1, ERBB2, FGA, FGB, FGFR4, FGG, FLNA, FLNB, FLT3, FN1, FOS, FOXO3, FPR1, FSCN1, GBP5, GRB2, GRIN2B, GSTO1, HBEGF, HLA-DQA1, HLA-DQA2, HMGB1, HMOX1,
HNRNPA2B1, HNRNPF, HRAS, HSP90AA1, HSP90AA4P, HSP90B1, HSP90B2P, HSPA8, HSPA9, ICAM1, IFI27, IFI27L1, IFI27L2, IFIT1, IFIT1B, IFIT2, IFITM1, IFITM2, IFITM3, IFNGR1, IFNGR2, IKBKB, IKBKG, IL15RA, IL1RN,
IL31RA, IL33, IL4R, IL5RA, IL9R, INPPL1, IRAK1, IRAK3, IRF1, IRF3, IRF5, IRF8, IRS2, ISG15, ITGA2B, ITGAM, ITGAX, ITGB1, ITGB2, JAK1, JAK2, KPNA1, KPNA2, KPNB1, KSR1,
KSR2, LAMTOR3, LCP1, LGALS9, LGALS9B, LGALS9C, LMNB1, LTA, LTBR, LYN, MAOA, MAP2K1, MAP2K2, MAP2K3, MAP2K6, MAP2K7, MAP3K11, MAP3K14, MAP3K7, MAPK1, MAPK10, MAPK11, MAPK14, MAPK3, MAPK7,
MAPK8, MAPKAPK2, MAPKAPK3, MARK3, MEF2C, MET, MSN, MT1X, MT2A, MUC1, NEDD4, NF1, NFKB1, NFKB2, NFKBIA, NOD1, NOD2, NOS2, NRAS, NRG1, NUP107, NUP133, NUP153, NUP155, NUP210,
NUP62, NUP85, NUP93, OAS1, OASL, OSMR, P4HB, PAK2, PDCD4, PDGFRA, PIK3C3, PIK3CD, PIK3R4, PIN1, PML, PPIA, PPP2R1A, PPP2R1B, PPP2R5C, PPP2R5E, PRKACA, PRKCD, PSMA1, PSMA2, PSMA3,
PSMA5, PSMA6, PSMA7, PSMB10, PSMB2, PSMB3, PSMB5, PSMB6, PSMB7, PSMB9, PSMC1, PSMC3, PSMC4, PSMC5, PSMD1, PSMD11, PSMD12, PSMD13, PSMD2, PSMD3, PSME1, PSME2, PTAFR, PTK2, PTK2B,
PTPN11, PTPN13, PTPN18, PTPN2, PTPN5, PTPN6, PTPRZ1, RAE1, RAF1, RALA, RANBP2, RANBP9, RAP1A, RAP1B, RAP1BL, RAPGEF1, RAPGEF2, RASA1, RASGRP1, RELA, RET, RIGI, RIPK2, RPLP0, RPLP0P6,
RPS27A, RPS6KA1, RPS6KA2, RPS6KA3, RPS6KA5, SAMHD1, SDC1, SERPINB2, SHC1, SIGIRR, SKP1, SMAD3, SMARCA4, SOCS1, SOX2, SP100, SPTAN1, SPTBN1, SQSTM1, SRC, STAT1, STAT3, SUMO1, SYK, SYNGAP1,
TAB2, TALDO1, TBK1, TCP1, TNF, TNFRSF13B, TNFRSF17, TNFRSF18, TNFRSF25, TNFRSF4, TNFRSF9, TNFSF11, TNFSF13B, TOLLIP, TRAF6, TRIB3, TRIM10, TRIM14, TRIM2, TRIM21, TRIM62, TYK2, UBA3, UBA52, UBB,
UBC, VAMP2, VCL, VIM, YWHAB, YWHAZ

Gene list: PMC7657020-mmc5.xlsx-Cytokines storm-TP53 TP53
Study: PMC7657020
